ciliopathy
Drosophila melanogaster, Alliance of Genome Resources disease annotations

A syndrome associated with mutations encoding defective proteins, which result in either abnormal function formation or function of cilia.

Identifier: DOID:0060340
Synonyms: ciliopathies
Parent terms: is a monogenic disease; is a syndrome; is a Multiple Abnormalities
Child terms with annotated genes: Joubert syndrome (21); Meckel syndrome (11); Caroli disease (1); Bardet-Biedl syndrome (17); Ciliary Motility Disorders (67)
Evidence codes: IEA electronic annotation

Associated genes (27):
- Cc2d2a (Coiled-coil and C2 domain containing 2A): implicated via orthology, IEA based on mks-6 (Cel)
- COX5A (Cytochrome c oxidase subunit 5A): implicated via orthology, IEA based on cox5aa (Dre)
- BBS5 (Bardet-Biedl syndrome 5): implicated via orthology, IEA based on bbs-5 (Cel)
- cos (costa): implicated via orthology, IEA based on Kif7 (Mmu)
- Oseg5 (Outer segment 5): implicated via orthology, IEA based on ift80 (Dre)
- hppy (happyhour): implicated via orthology, IEA based on gck-2 (Cel)
- Vang (Van Gogh): implicated via orthology, IEA based on vangl2 (Dre)
- CG15923 (uncharacterized protein): implicated via orthology, IEA based on tmem67 (Dre)
- B9d1 (B9d1): implicated via orthology, IEA based on mksr-1 (Cel)
- Dic61B (Dynein intermediate chain at 61B): implicated via orthology, IEA based on dnai4 (Dre)
- B9d2 (B9d2): implicated via orthology, IEA based on mksr-2 (Cel)
- fy (fuzzy): implicated via orthology, IEA based on Fuz (Mmu)
- IFT57 (Intraflagellar transport 57): implicated via orthology, IEA based on che-13 (Cel)
- CG42399 (uncharacterized protein): implicated via orthology, IEA based on che-12 (Cel)
- CG13930 (uncharacterized protein): implicated via orthology, IEA based on dnai4 (Dre)
- Cep290 (Centrosomal protein 290kDa): implicated via orthology, IEA based on cep290 (Dre)
- CG10939 (uncharacterized protein): implicated via orthology, IEA based on nherf1a (Dre)
- sty (sprouty): implicated via orthology, IEA based on Spry2 (Mmu)
- SAK (Sak kinase): implicated via orthology, IEA based on plk4 (Dre)
- Oseg6 (Outer segment 6): implicated via orthology, IEA based on Wdr19 (Mmu)
- ktub (king tubby): implicated via orthology, IEA based on tulp3 (Dre)
- Arl6 (ADP ribosylation factor-like 6): implicated via orthology, IEA based on arl-6 (Cel)
- l(2)gd1 (lethal (2) giant discs 1): implicated via orthology, IEA based on cc2d1a (Dre)
- BBS8 (Bardet-Biedl syndrome 8): implicated via orthology, IEA based on bbs-8 (Cel), ttc8 (Dre)
- Pkg21D (Protein kinase, cGMP-dependent at 21D): implicated via orthology, IEA based on egl-4 (Cel)
- Mks1 (Meckel syndrome, type 1): implicated via orthology, IEA based on mks-1 (Cel)
- Pkd2 (Polycystic kidney disease 2): implicated via orthology, IEA based on pkd2 (Dre)

Further genes annotated to more specific terms (90):
AP-1-2beta, BBIP1, BBS1, BBS4, BBS9, betaTub56D, BRWD3, bug, Cby, Ccdc114, CCDC151, Ccdc39, CCT5, CG10137, CG10510, CG10839, CG10859, CG10874, CG10958, CG11356, CG11760, CG12020, CG13202, CG13502, CG13901,
CG13999, CG14020, CG14185, CG14186, CG15177, CG15547, CG1571, CG18675, CG2256, CG30259, CG31294, CG3339, CG34274, CG34297, CG3565, CG45105, CG6980, CG7568, CG9313, d-cup, Dhc1, Dhc36C, Dhc93AB, dila, Dnaaf3,
Dnaaf4, Dnaaf5, Dnaaf6, Dnai2, dnd, dtr, frtz, fu, Fur2, Gas8, gudu, INPP5E, kl-3, kl-5, L, l(2)41Ab, neb, Nop17l, ODA-Dnal1, opa, Oseg2, p53, pigs, PrBP, Rsph1,
Rsph3, Rsph4a, Rsph9, sli, sowi, Spag1, ssp3, Su(fu), sunz, tctn, tilB, TMEM216, TTLL1A, TTLL1B, Zmynd10
